microRNA set: RBP2
Species: Homo sapiens
Database: miEAA, miRTarBase mature

microRNAs (2):
- hsa-miR-212-3p
- hsa-miR-34a-5p
